Organism: Mus musculus
Source: miEAA, miRTarBase mature

microRNAs (8):
mmu-miR-106a-5p, mmu-miR-106b-5p, mmu-miR-20a-5p, mmu-miR-291b-3p, mmu-miR-20b-5p, mmu-miR-17-5p, mmu-miR-669d-5p, mmu-miR-93-5p

microRNA set: Ppp1r3b
